Compound: MALEIMIDE
Species: Homo sapiens
Database: Probes & Drugs

Targets (28):
- TEK (TEK receptor tyrosine kinase): biochemical pActivity 5.58
- AURKA (aurora kinase A): biochemical pActivity 5.14
- KIT (KIT proto-oncogene, receptor tyrosine kinase): biochemical pActivity 5.72
- KDR (kinase insert domain receptor): biochemical pActivity 8.09
- ERBB2 (erb-b2 receptor tyrosine kinase 2): biochemical pActivity 4.58
- CCNA1 (cyclin A1): biochemical pActivity 5.09
- EPHB4 (EPH receptor B4): biochemical pActivity 5.04
- BRAF (B-Raf proto-oncogene, serine/threonine kinase): biochemical pActivity 4.4
- CDK2 (cyclin dependent kinase 2): biochemical pActivity 5.09
- NUAK1 (NUAK family kinase 1): biochemical pActivity 4.37
- ABL1 (ABL proto-oncogene 1, non-receptor tyrosine kinase): biochemical pActivity 4.03
- CDK4 (cyclin dependent kinase 4): biochemical pActivity 4.92
- EGFR (epidermal growth factor receptor): biochemical pActivity 4.8
- PLK4 (polo like kinase 4): biochemical pActivity 6.0
- FLT4 (fms related receptor tyrosine kinase 4): biochemical pActivity 8.3
- MET (MET proto-oncogene, receptor tyrosine kinase): biochemical pActivity 4.46
- FLT1 (fms related receptor tyrosine kinase 1): biochemical pActivity 7.26
- INSR (insulin receptor): biochemical pActivity 4.72
- PTK2 (protein tyrosine kinase 2): biochemical pActivity 6.1
- CCND1 (cyclin D1): biochemical pActivity 4.92
- PDGFRA (platelet derived growth factor receptor alpha): biochemical pActivity 6.03
- CCNA2 (cyclin A2): biochemical pActivity 5.09
- FLT3 (fms related receptor tyrosine kinase 3): biochemical pActivity 6.68
- SRC (SRC proto-oncogene, non-receptor tyrosine kinase): biochemical pActivity 4.69
- AURKB (aurora kinase B): biochemical pActivity 4.68
- PDGFRB (platelet derived growth factor receptor beta): biochemical pActivity 6.17
- IGF1R (insulin like growth factor 1 receptor): biochemical pActivity 5.0
- GSK3B (glycogen synthase kinase 3 beta): biochemical pActivity 5.96
